# ZNF431 (zinc finger protein 431)

Organism: Homo sapiens
Source: ChEA3 tissue library, muscle
Content: genes co-expressed with the factor in samples of this tissue

Co-expressed genes (300):
ZNF382 ZNF713 ZNF793 ZNF8 ZNF445 ZNF506 LRRC57 RP11-111M22.2 SLC35E3 ZNF891 ZNF347 SHPRH SCAI ZNF493 ZNF430 SPN RBM28 HINFP ZNF527 ZFP14 PAAF1 MACROD2 ZNF429 SFXN2 ZBTB8B
PEX26 ZNF660 ZNF26 RPS6KA5 ZNF714 SSTR2 CA5A RP11-307A17.2 TCF23 GPALPP1 ZNF675 SSBP2 ZNF562 FAM227A ZNF101 ZNF549 FAM221A ZNF674 ZNF440 ZKSCAN3 KIR3DX1 MCF2L2 RPAP2 CATSPER2 HYKK
NOPCHAP1 CATSPERG TMEM192 NPFFR1 NANOG CDKL5 HELB RP11-124L9.2 PPP5D1P C2orf92 SLC27A5 NWD1 XPNPEP3 SLFN12L RP11-47I22.4 CCDC30 C2orf81 CAPS OLA1P3 LRRC74B C2CD3 OR7D2 SMAD2 CFAP221 KIF6
AGO3 ACBD7 IKZF3 CTCFL TSPAN10 PDE6A LINC02898 CEP43 ATP9B MTO1 ZBTB25 ZNF70 USP49 CLEC2D RP5-1000K24.2 LCLAT1 PLEKHD1 NIBAN3 MRPS17P1 C12orf76 ADAMTSL3 RNFT2 SLC14A2 UGT1A1 RNF125
EPB41L4A ZNF200 NCMAP FGF13 ZNF383 HCAR1 ZNF426 DISP2 RP11-9J18.1 ZC3H12D RP11-169L17.3 AC008072.1 C4BPB SPIB ZNF765 DLEU1 FAM228B LRIG2 ZDHHC15 SCART1 PLPP2 CYP4F8 ZNF519 KIAA1328 RP1-76C18.1
DPY19L2P2 FSIP2 TSLIG3C CYP3A5 ATP6V0A2 RP11-386I23.1 RASEF TMEM236 SH2D3A ZNF483 METTL2B PLEKHA1 ZBTB37 TPH2 RP11-455G16.1 CRYBB2P1 TYW5 LY9 SPATA6L ERVW-1 CTD-2554C21.2 FRK SPP2 LRRTM4 SACK1F
ACOT11 ADGRF1 ZNF529 CCDC125 INTU GALR1 EFCAB3 STK33 MARVELD3 RP11-10O17.1 ZNF665 RP11-536C10.3 HTRA4 KCNB1 WDR31 ZBTB8A CHST12 POU5F2 AKR1B15 ANKLE1 FAM241A RP11-74M13.4 GABPB2 RDH16 TCAF2
C15orf40 ALG11 ATXN3 PDE12 TRMT9B BCL2L14 ZNF788P WDPCP GLB1L3 YWHAQP5 ITK OPHN1 RP11-551L14.4 MAPKAPK5 FRRS1L KLRD1 CYB5R5 GFI1B UNC80 AL023806.1 ZNF471 ZNF814 ZNF780A CCL22 INO80C
ORC4 ZSCAN30 ZNF480 FAM47E EYS PCDHA4 SLC6A20 KPNA5 SPEF2 ZNF37A ZNF670-ZNF695 RP11-226E21.4 SFT2D2 MTRFR TEX9 ZNF225 SPIRE2 WDR93 WHAMMP3 ZNF850 CYP27C1 ODF2L KYNU GSTO2 ZNF611
MAGI2 SLC4A8 ABCC9 ZNF791 KLF8 SLC60A2 ANXA13 HLA-DQA1 GYG2P1 MYO15A GPR82 ASB3 KIAA2012 CYP1A2 CSPG4P12 GOLGA8R GRM6 SIGLEC8 CYB5R4 BCAS4 APOL4 IDO2 P2RX5-TAX1BP3 SHC4 XRCC2
IL12RB1 AC073065.3 DNAAF1 SULT1B1 RABGAP1L CLN5 ZNF554 MEIOC TMC2 ADH4 SCLY MMS22L PARP15 ZNF546 SANBR ZNF557 TMEM106B ZNF556 SIGLEC10 ZNF844 PRDM5 MORN3 RP1L1 ZNF280D ZNF100
TMEM212 KLHL6 HSD17B2 FMO5 FOXL2NB HAP1 CCDC122 CFAP69 ALG9 CHST6 LRCH3 TIGD1 RP11-586D19.1 EPPIN SEC14L6 ZNF620 REDIC1 B4GALNT2 USP37 FBXO15 MGAT4C MIPOL1 ASTN2 CCDC198 USP8
